Organism: Mus musculus
Source: miEAA, miRTarBase mature

microRNAs (1):
mmu-miR-124-3p

microRNA set: Dnaic1
